Organism: Homo sapiens
Source: Harmonizome dataset CTD Gene-Chemical Interactions
Set type: chemical
Association: gene-chemical associations by manual literature curation
Measurement: association by literature curation

Genes (9):
ATF2, FOS, JUN, JUND, MAPK1, MAPK3, MMP9, RELA, TNF

Gene set: pimaric acid
A diterpenoid that has formula C20H30O2. (Chemical Entities of Biological Interest Ontology, CHEBI_39)
Link: http://ctdbase.org/detail.go?type=chem&acc=C008911
